Organism: Saccharomyces cerevisiae S288C
Source: Gene Ontology annotations
Aspect: cellular component
Evidence codes: IBA biological aspect of ancestor; IPI physical interaction

Genes annotated directly (2):
- BRE5 (Bre5p): part of, IPI with UBP3 PMID:12778054; IPI PMID:17632125; IBA
- UBP3 (mRNA-binding ubiquitin-specific protease UBP3): part of, IPI with BRE5 PMID:12778054; IPI PMID:17632125

GO term: Ubp3-Bre5 deubiquitination complex
A protein complex that cleaves ubiquitin from specific substrates. In the budding yeast Saccharomyces cerevisiae, this complex consists of Ubp3p and Bre5p.
Identifier: GO:1990861
Synonyms: Ubp3-Bre5 ubiquitin protease complex
Parent terms: is a peptidase complex
